# positive regulation of protein-containing complex assembly

Organism: Mus musculus
Source: Gene Ontology annotations
Aspect: biological process
Evidence codes: IDA direct assay; IEA electronic annotation; IMP mutant phenotype; ISO sequence orthology; ISS sequence or structural similarity

Any process that activates or increases the frequency, rate or extent of protein complex assembly.

Genes annotated directly (12):
- Ajuba (ajuba LIM protein): acts upstream of or within, ISO
- Arpc2 (actin related protein 2/3 complex, subunit 2): involved in, IEA
- Bid (BH3 interacting domain death agonist): involved in, IDA (has input BAX complex) PMID:20850011; IDA (has output Bcl-2 family protein complex) PMID:21041309; IEA; ISO
- Bmf (BCL2 modifying factor): involved in, IDA (has output Bcl-2 family protein complex) PMID:21041309
- Crbn (cereblon): involved in, ISO; IEA
- Fas (Fas cell surface death receptor): involved in, IDA (has output BAK complex) PMID:10950869
- Mpp7 (membrane protein, palmitoylated 7 (MAGUK p55 subfamily member 7)): involved in, ISS; ISO
- Ppp2r5b (protein phosphatase 2, regulatory subunit B', beta): acts upstream of or within, ISO PMID:19029245
- Rack1 (receptor for activated C kinase 1): involved in, ISS (has input BAX complex); IEA; ISO
- Rhoc (ras homolog family member C): involved in, IMP PMID:27269051
- Slf2 (SMC5-SMC6 complex localization factor 2): involved in, ISS; ISO
- Tppp (tubulin polymerization promoting protein): involved in, ISS

Genes annotated directly: involved in, IEA; ISO (23):
Bak1 Bbc3 Bcl2l11 Brk1 Cdh5 Clu Dab2ip Fnip1 Fnip2 Gnl3l Gsk3b Hrk Ice1 Mmp3 Park7 Sh3glb1 Syk Tal1 Tfrc Tnf Trabd2b Vcp Vegfa

Genes annotated directly: involved in, ISO (12):
- Bik (BCL2-interacting killer)
- Cck (cholecystokinin)
- Clec7a (C-type lectin domain family 7, member a)
- Ifng (interferon gamma)
- Lgals3 (lectin, galactose binding, soluble 3)
- Mmp1b (matrix metallopeptidase 1b (interstitial collagenase))
- Nrg1 (neuregulin 1)
- Rps3 (ribosomal protein S3)
- Sumo1 (small ubiquitin-like modifier 1)
- Tirap (toll-interleukin 1 receptor (TIR) domain-containing adaptor protein)
- Trhr (thyrotropin releasing hormone receptor)
- Wars1 (tryptophanyl-tRNA synthetase1)

Genes annotated directly: involved in, ISS; IEA; ISO (4):
Bax, Slf1, Spidr, Tgfb1

Further genes annotated to more specific terms (183):
Pde4dip, Icam1, Map1b, Stxbp1, Cd36, Msn, Actr3, Cxcl13, Fchsd1, Numa1, Bag4, Psmc6, Mecp2, Csnk1a1, Ptpn22, Hsp90aa1, Gbp5, Cdkn1b, Casr, Vasp, Clip1, Skap1, Dctn1, Lats1, Usp50,
Rap1b, Wnt10b, Plcg2, Cdc42ep2, Ptk2b, Csf2, Btk, Gda, Casp4, Map3k1, Ddx3x, Mark4, Ikzf1, Kirrel1, Marchf5, Palld, Cdk5rap2, Git1, Drg1, Mapt, Il5, Hdac6, Mapk9, Pcsk5, Ccl26,
Ccl11, Nek9, Rasip1, Med25, Myd88, Mapk8, Snx9, Snca, Ankrd53, Ccl21a, Hspa1a, Carmil2, Atr, Nav3, Trim65, Tlr9, Grb2, Rac1, Or6a2, Fermt2, Fes, Isg15, Ahr, Adcy7, Bin1,
Cand1, Ambra1, Cdc42ep5, Cracd, Zdhhc5, Alox15, Casp1, Nck2, Gm14137, Slain2, Met, Baiap2, Akap9, Lmod2, Nckap1l, Arl2, Tlr6, Terf1, Nck1, Trp53, Cdh17, Togaram1, Tppp2, Mrtfa, Abca3,
Cd24a, Cdc42ep4, Tppp3, Ttbk1, Pfn1, Gnas, Dhx33, Brcc3, Epn1, Abhd17a, Cav1, Prkce, Asap1, Ccl24, Stmp1, Foxc2, Nlrp3, Brcc3dc, Hip1r, Lcp1, Atm, Evl, Fmn1, Rictor, Creb1,
Snap91, Fscn1, Myo1c, Csf3, Nckap1, P2rx7, Tlr4, Eif4g1, Nek7, Abca1, Slain1, Ckap5, Mapre1, Kcnk6, Cav3, Lats2, Hspa1b, Arhgef5, Arhgap35, Carmil1, Src, P2ry12, Atat1, Mavs, Cdc42ep1,
Pak1, Dlg1, Zdhhc1, Apc, Psrc1, Nr1h2, Ppp2ca, Lmod1, Ccl21b, Arf6, Fer, Ska1, Mlst8, Rims1, Fermt1, Nphs1, Mtor, Fchsd2, Prkd1, Pfn2, Baiap2l1, Cttn, Stub1, Baiap2l2, Plek,
Rhoa, Piezo1, Sub1, Pycard, Gbp2, Unc13b, Caly, Cdc42ep3

Identifier: GO:0031334
Synonyms: up regulation of protein complex assembly; up-regulation of protein complex assembly; upregulation of protein complex assembly
Parent terms: is a regulation of protein-containing complex assembly; is a positive regulation of cellular component biogenesis; is a positive regulation of cellular component organization
Regulates: positively regulates protein-containing complex assembly
Child terms with annotated genes: positive regulation of synaptic vesicle priming (3); positive regulation of protein polymerization (95); positive regulation of protein oligomerization (5); positive regulation of integrin activation (13); positive regulation of SNARE complex assembly (1); positive regulation of RNA polymerase II transcription preinitiation complex assembly (8); positive regulation of podosome assembly (16); positive regulation of chaperone-mediated protein complex assembly (1); positive regulation of high-density lipoprotein particle assembly (2); positive regulation of AIM2 inflammasome complex assembly (2); positive regulation of NLRP3 inflammasome complex assembly (40); positive regulation of shelterin complex assembly (1); positive regulation of telomerase catalytic core complex assembly (2); positive regulation of clathrin coat assembly (4); positive regulation of eukaryotic translation initiation factor 4F complex assembly (1); positive regulation of mediator complex assembly (1)
